GUGCAAA
Homo sapiens, miEAA, miRBase Seed family mature

microRNAs (2):
hsa-miR-19a-3p hsa-miR-19b-3p
